negative regulation of platelet aggregation
Mus musculus, Gene Ontology annotations

Any process that decreases the rate, frequency or extent of platelet aggregation. Platelet aggregation is the adhesion of one platelet to one or more other platelets via adhesion molecules.

Identifier: GO:0090331
Parent terms: is a negative regulation of platelet activation; is a negative regulation of homotypic cell-cell adhesion; is a regulation of platelet aggregation
Regulates: negatively regulates platelet aggregation
Aspect: biological process
Evidence codes: IBA biological aspect of ancestor; IEA electronic annotation; IGI genetic interaction; IMP mutant phenotype; ISO sequence orthology; ISS sequence or structural similarity

Genes annotated directly (11):
- Serpine2 (serine (or cysteine) peptidase inhibitor, clade E, member 2): involved in, IMP PMID:19855083
- C1qtnf1 (C1q and tumor necrosis factor related protein 1): involved in, IBA; IEA; ISO
- Prkg1 (protein kinase, cGMP-dependent, type I): involved in, ISS; IEA; ISO
- Cd9 (CD9 antigen): involved in, ISS; IEA; ISO
- Tmx1 (thioredoxin-related transmembrane protein 1): involved in, IMP PMID:30425049; IEA; ISO
- Ceacam1 (CEA cell adhesion molecule 1): involved in, IMP PMID:19008452
- Alox12 (arachidonate 12-lipoxygenase): involved in, IMP PMID:9501222
- Ubash3b (ubiquitin associated and SH3 domain containing, B): acts upstream of or within, IMP PMID:20585042
- Prkcd (protein kinase C, delta): involved in, IMP PMID:16940418
- Sh2b3 (SH2B adaptor protein 3): involved in, IGI with Ldlr PMID:27430239
- Adamts18 (ADAM metallopeptidase with thrombospondin type 1 motif 18): acts upstream of or within, IMP PMID:19218546; ISO | involved in, IEA
